Organism: Bos taurus
Source: Gene Ontology annotations
Aspect: biological process
Evidence codes: IEA electronic annotation; ISS sequence or structural similarity

Genes annotated directly (3):
- FGF1 (fibroblast growth factor 1): involved in, ISS; IEA
- CXCL10 (C-X-C motif chemokine ligand 10): involved in, IEA
- ADAMTS12 (ADAM metallopeptidase with thrombospondin type 1 motif 12): involved in, IEA

GO term: regulation of endothelial tube morphogenesis
Any process that modulates the frequency, rate or extent of endothelial tube morphogenesis.
Identifier: GO:1901509
Parent terms: is a regulation of morphogenesis of an epithelium
Regulates: regulates endothelial tube morphogenesis
